Disease: WHIM syndrome 1
Species: Rattus norvegicus
Database: Alliance of Genome Resources disease annotations
Description: An immunodeficiency disease that is characterized by neutropenia, hypogammaglobulinemia, and extensive human papillomavirus infection and that has material basis in heterozygous mutation in the CXCR4 gene on chromosome 2q22.
Identifier: DOID:0060591
Synonyms: CXCR4-RELATED CONDITION; warts, hypogammaglobulinemia, infections, and myelokathexis syndrome 1; WHIMS1
Parent terms: is a autosomal dominant disease; is a skin papilloma; is a WHIM Syndrome
Evidence codes: IEA electronic annotation

Associated genes (1):
- Cxcr4 (C-X-C motif chemokine receptor 4): implicated via orthology, IEA based on CXCR4 (Hsa), Cxcr4 (Mmu)
